# Prostacyclin signalling through prostacyclin receptor

Organism: Homo sapiens
Source: miEAA, miRPathDB Reactome mature

microRNAs (3):
- hsa-miR-1287-5p
- hsa-miR-6816-3p
- hsa-miR-8080
